positive regulation of circadian sleep/wake cycle, wakefulness
Macaca mulatta, Gene Ontology annotations

Any process that increases the frequency, or extent of the wakeful phase of the circadian sleep/wake cycle. The wakeful phase is the part of the circadian sleep/wake cycle where the organism is not asleep.

Identifier: GO:0010841
Parent terms: is a regulation of circadian sleep/wake cycle, wakefulness; is a positive regulation of circadian rhythm; is a positive regulation of behavior
Regulates: positively regulates circadian sleep/wake cycle, wakefulness
Aspect: biological process
Evidence codes: IEA electronic annotation

Genes annotated directly (1):
- NLGN1 (neuroligin 1): involved in, IEA
